Muscardinus avellanarius: curated Gene Ontology annotations
Source: UniProt-GOA
Evidence codes: ISS sequence or structural similarity

mitochondrial inner membrane (cellular component, GO:0005743)
- MT-CYB (Cytochrome b): located in, ISS
